Gene set: AIDS-Related Non-Hodgkin Lymphoma
Species: Homo sapiens
Database: Enrichr library DisGeNET
Set type: genes associated with a disease
Resource: https://www.disgenet.org

Genes (13):
ABCB1 AICDA BCL6 CD86 IL6 ITIH4 LINC01194 PDLIM7 RTEL1 TBC1D9 TFRC TLR2 TNF
